Organism: Caenorhabditis elegans
Source: Alliance of Genome Resources curated wild-type expression

Genes expressed here (2):
- elt-6 (Transcription factor elt-6): (Nematoda Life Stage, in situ reporter) PMID:11532911
- egl-18 (Putative transcription factor egl-18): (Nematoda Life Stage, in situ reporter) PMID:11532911

Structure: MSappapa
embryonic cell
Identifier: WBbt:0006698
Parent terms: is a apoptotic cell; is a embryonic cell
